Organism: Mus musculus
Source: Alliance of Genome Resources disease annotations
Evidence codes: IEA electronic annotation; TAS traceable author statement

Associated genes (1):
- Tbx3 (T-box 3): implicated, TAS (Tbx3<tm1Pa>) PMID:12668638 | implicated via orthology, IEA based on TBX3 (Hsa)

Disease: ulnar-mammary syndrome
A syndrome that is characterized by posterior limb deficiencies or duplications, apocrine/mammary gland hypoplasia and, or dysfunction, abnormal dentition, delayed puberty in males, and genital anomalies and that has material basis in heterozygous mutation in the TBX3 gene.
Identifier: DOID:0060614
Synonyms: Pallister ulnar-mammary syndrome; Schinzel syndrome; ulnar-mammary syndrome of Pallister; UMS
Parent terms: is a autosomal dominant disease; is a syndrome; is a breast disease; is a Multiple Abnormalities
